# histone H3T6 kinase activity

Organism: Danio rerio
Source: Gene Ontology annotations
Aspect: molecular function
Evidence codes: ISS sequence or structural similarity

Catalysis of the reaction: histone H3-threonine (position 6) + ATP = histone H3-phosphothreonine (position 6) + ADP. This reaction is the addition of a phosphate group to the threonine residue at position 6 of histone H3.

Genes annotated directly (1):
- prkcbb (protein kinase C, beta b): enables, ISS

Identifier: GO:0035403
Synonyms: histone H3-T6 kinase activity; histone kinase activity (H3-T6 specific); histone threonine kinase activity (H3-T6 specific); histone-threonine kinase activity (H3-T6 specific)
Parent terms: is a protein serine/threonine kinase activity; is a histone H3 kinase activity
